Disease: Myotonia
Species: Homo sapiens
Database: Rat Genome Database disease ontology annotations
Description: Prolonged failure of muscle relaxation after contraction. This may occur after voluntary contractions, muscle percussion, or electrical stimulation of the muscle. Myotonia is a characteristic feature of MYOTONIC DISORDERS.
Identifier: DOID:9008993
Synonyms: Myotonias; Myotonic Phenomenon; Myotonic Phenomenons; Percussion Myotonia; Percussion Myotonias
Parent terms: is a Neuromuscular Manifestations
Evidence codes: EXP inferred from experiment; IAGP association of genotype and phenotype

Genes annotated directly (11):
- CACNA1S (calcium voltage-gated channel subunit alpha1 S): IAGP from ClinVar PMID:19825159
- CCDC174 (coiled-coil domain containing 174): IAGP from ClinVar PMID:25741868
- CLCN1 (chloride voltage-gated channel 1): IAGP from ClinVar PMID:10051520; IAGP from ClinVar PMID:10430417; IAGP from ClinVar PMID:10533075; 4 more
- DMPK (DM1 protein kinase): EXP from CTD PMID:24039817
- HSPG2 (heparan sulfate proteoglycan 2): IAGP from ClinVar PMID:25741868
- LAMA2 (laminin subunit alpha 2): IAGP from ClinVar PMID:18700894
- MBNL1 (muscleblind like splicing regulator 1): EXP from CTD PMID:24039817
- PGAP2 (post-GPI attachment to proteins 2): IAGP from ClinVar PMID:25741868
- SCAF4 (SR-related CTD associated factor 4): IAGP from ClinVar PMID:25741868
- SCN4A (sodium voltage-gated channel alpha subunit 4): EXP from CTD PMID:8308722; IAGP from ClinVar PMID:1310898
- TFG (trafficking from ER to golgi regulator): IAGP from ClinVar PMID:22883144
